# infantile onset

Organism: Homo sapiens
Source: Harmonizome dataset HPO Gene-Disease Associations
Set type: phenotype
Association: gene-phenotype associations by mapping disease genes to disease phenotypes
Measurement: association by data aggregation

Onset of signs or symptoms of disease between 28 days to one year of life. (Human Phenotype Ontology, HP_0003593)

Genes (254):
MYH7, EIF2AK3, ELANE, SDHA, NDUFA10, C12orf57, SLC35A1, SEPSECS, HSD17B4, SLC6A8, NTRK1, TRAPPC9, MLC1, ERCC8, EARS2, QDPR, ADAR, ALS2, CHRNA1, BCS1L, CTC1, SNAP29, LAMA3, GJB4, KCNJ10,
SIL1, ATPAF2, SACS, NLRP3, FZD4, NDUFA12, PAX2, ITGA7, IMPDH1, TRPM6, PMP22, RPSA, RPS19, RAG2, TBC1D24, TK2, PINK1, GNAS, ATP6AP2, NDUFS3, DARS1, FGD4, TH, NDUFA2, SARS2,
LRPPRC, GJC2, RANBP2, MTRR, PLP1, PDP1, COL6A3, COX15, SCNN1B, DOCK8, GRM1, WNK1, PSAT1, SMPD1, DLAT, CPT2, FRMD7, COLQ, GJB3, CHRNE, SLC34A3, GP6, TRAC, UPB1, PDHA1,
NDUFAF6, SDHAF1, ADGRV1, DPM1, GJB2, LMBRD1, IKBKB, SCNN1A, EGR2, SCN9A, TSHR, NDUFA9, CAVIN1, POLG, FKTN, VPS45, BLNK, FOXRED1, RPGRIP1L, SLC25A12, PCDH19, TRPA1, ACOX1, TNNT1, SLURP1,
ARFGEF2, SAR1B, ERCC4, CA12, NR3C2, HCFC1, COL6A1, SLC46A1, SURF1, RAPSN, FERMT3, ATP8B1, TMEM67, PSEN1, GCH1, AGK, HEXA, CYB5A, MCOLN1, LARGE1, NFKBIA, TTN, POMT2, COX10, NDUFS4,
PIGT, RAB27A, CD3E, FLNA, PLA2G6, MPV17, ALDH5A1, MYO5A, COX4I2, HYCC1, DNAAF5, TSC1, ALG13, SLC2A1, KRT81, MMP2, TRIOBP, OPHN1, IRF8, GLRA1, COQ6, RNASET2, GATM, DCX, PLG,
IGLL1, KCNQ2, MMACHC, PCDH15, CD3D, UVSSA, PIK3R1, AUH, GDAP1, SLC33A1, NDUFAF2, ADAT3, AASS, RDX, WDR81, TTI2, PRX, MMAA, CC2D2A, NEB, CHRNB1, ABCB11, NGF, ALG11, PHKG2,
GFAP, GATA1, SELENON, ERCC6, DNAAF4, L2HGDH, SUCLA2, IGHM, RYR1, ILDR1, MPZ, SRD5A3, CARD11, SCNN1G, SLC7A7, MTR, PSAP, HNF1A, CXCR4, CORO1A, CHRND, SPTBN2, RNASEH2A, SLC6A5, ADSL,
MAGEL2, ACADSB, GLRX5, POMT1, STAT3, DDC, MMADHC, SCN1A, CDKL5, PNKD, PCK1, DDOST, GPD1, CYP2R1, SLC39A4, AFG3L2, SLC25A38, SLC10A2, NAGA, SPTAN1, CD79B, HERC2, MFN2, MRPL44, SCN4A,
LRP5, HYDIN, ABCB4, VDR, GFI1B, COL6A2, MUSK, SLC6A3, PRKCD, SOST, AIFM1, KRT86, JAG1, PTPRQ, SPR, NDUFS7, HAX1, ADK, PLCG2, NDUFS8, SUCLG1, CTDP1, SCN2A, RAG1, IFT140,
KRT83, CCT5, HSD17B10, GAD1

Link: http://compbio.charite.de/hpoweb/showterm?id=HP:0003593
